trx (trithorax)
Drosophila melanogaster, TransmiR v3, ChIP-seq

Level 1: binding at a predicted promoter (157):
dme-bantam, dme-let-7, dme-mir-10, dme-mir-100, dme-mir-1001, dme-mir-1003, dme-mir-1005, dme-mir-1006, dme-mir-1007, dme-mir-1008, dme-mir-1009, dme-mir-1010, dme-mir-1012, dme-mir-1013, dme-mir-1015, dme-mir-10404, dme-mir-11, dme-mir-11182, dme-mir-12, dme-mir-125, dme-mir-13b-2, dme-mir-14, dme-mir-184, dme-mir-190, dme-mir-193,
dme-mir-2281, dme-mir-2282, dme-mir-2283, dme-mir-2489, dme-mir-2491, dme-mir-2493, dme-mir-2494, dme-mir-2495, dme-mir-2496, dme-mir-2497, dme-mir-2498, dme-mir-2500, dme-mir-2501, dme-mir-252, dme-mir-2535b, dme-mir-275, dme-mir-276a, dme-mir-277, dme-mir-278, dme-mir-279, dme-mir-281-1, dme-mir-281-2, dme-mir-282, dme-mir-283, dme-mir-284,
dme-mir-2a-1, dme-mir-2a-2, dme-mir-2b-1, dme-mir-2b-2, dme-mir-304, dme-mir-305, dme-mir-306, dme-mir-307a, dme-mir-308, dme-mir-310, dme-mir-311, dme-mir-312, dme-mir-313, dme-mir-315, dme-mir-317, dme-mir-318, dme-mir-31a, dme-mir-33, dme-mir-34, dme-mir-3641, dme-mir-3642, dme-mir-3643, dme-mir-3644, dme-mir-3645, dme-mir-375,
dme-mir-4909, dme-mir-4910, dme-mir-4911, dme-mir-4912, dme-mir-4913, dme-mir-4914, dme-mir-4918, dme-mir-4919, dme-mir-4940, dme-mir-4942, dme-mir-4943, dme-mir-4944, dme-mir-4946, dme-mir-4948, dme-mir-4949, dme-mir-4951, dme-mir-4953, dme-mir-4954, dme-mir-4955, dme-mir-4956, dme-mir-4957, dme-mir-4958, dme-mir-4961, dme-mir-4962, dme-mir-4964,
dme-mir-4965, dme-mir-4967, dme-mir-4968, dme-mir-4969, dme-mir-4970, dme-mir-4971, dme-mir-4972, dme-mir-4974, dme-mir-4975, dme-mir-4977, dme-mir-4978, dme-mir-4980, dme-mir-4981, dme-mir-4983, dme-mir-4984, dme-mir-4985, dme-mir-4987, dme-mir-7, dme-mir-79, dme-mir-8, dme-mir-87, dme-mir-92a, dme-mir-92b, dme-mir-9370, dme-mir-9371,
dme-mir-9372, dme-mir-9373, dme-mir-9374, dme-mir-9375, dme-mir-9377, dme-mir-9378, dme-mir-9379, dme-mir-9380, dme-mir-9382, dme-mir-9383, dme-mir-9384, dme-mir-9388, dme-mir-965, dme-mir-966, dme-mir-967, dme-mir-970, dme-mir-980, dme-mir-986, dme-mir-988, dme-mir-989, dme-mir-991, dme-mir-992, dme-mir-994, dme-mir-995, dme-mir-996,
dme-mir-997, dme-mir-998, dme-mir-999, dme-mir-9b, dme-mir-9c, dme-mir-iab-4, dme-mir-iab-8
